# CBX7

Organism: Homo sapiens
Source: miEAA, miRTarBase mature

microRNAs (20):
hsa-miR-181b-5p hsa-miR-18a-3p hsa-miR-19a-3p hsa-miR-19b-3p hsa-miR-3169 hsa-miR-421 hsa-miR-4515 hsa-miR-4700-3p hsa-miR-548aa hsa-miR-548ap-3p hsa-miR-548as-3p hsa-miR-548at-3p hsa-miR-548ay-3p hsa-miR-548t-3p hsa-miR-6077 hsa-miR-6818-3p hsa-miR-7-5p hsa-miR-766-3p hsa-miR-9-3p hsa-miR-9-5p
